# autosomal recessive pyridoxine-refractory sideroblastic anemia 3

Organism: Homo sapiens
Source: Alliance of Genome Resources disease annotations
Evidence codes: IAGP association of genotype and phenotype

A sideroblastic anemia that is characterized by homozygous or compound heterozygous mutation in the GLRX5 gene on chromosome 14q32.

Associated genes (1):
- GLRX5 (glutaredoxin 5): implicated, IAGP

Identifier: DOID:0080343
Synonyms: pyridoxine-refractory sideroblastic anemia 3; SIDBA3; sideroblastic anemia-3
Parent terms: is a autosomal recessive disease; is a sideroblastic anemia
